# a-REGy (PSME3)

Organism: Homo sapiens
Source: Harmonizome dataset NURSA Protein Complexes
Set type: protein complex
Association: protein-protein complex associations by identification of protein in complex recovered using IP-MS
Measurement: protein complex by immuno-precipitation followed by mass spectrometry

Genes (105):
ACTG1 ACTL6A AFG2A AFG2B AHNAK AIP ARHGEF2 CCT2 CCT4 CKAP5 CLASP1 CLTCL1 CNOT2 CSTA DDIT4 DDX17 DDX3X DDX5 DHX9 DYNC1H1 EEF1A1 EIF4A2 FHL3 GATAD2B GFAP
H1-2 H2AZ2 HNRNPA1 HNRNPM HNRNPR HNRNPUL2 HSP90AA1 HSP90AB1 HSPA1B HSPA1L HSPA5 HSPA6 HSPA8 HSPA9 HSPB1 KIF23 LGALS7B LMNA LUC7L MARS1 MATR3 MYH11 NDRG1 NELFA NONO
NUCLEOLIN NUMA1 PCBP1 PCBP2 PHF8 PLEC PLOD3 PSMA1 PSMA2 PSMA3 PSMA4 PSMA6 PSMB1 PSMB3 PSMB4 PSMB5 PSMB6 PSMC1 PSMD14 PSME3 PSME3IP1 RBM26 RFC2 RFC4 RPL10A
RPL18 RPL29 RPL31 RPL4 RPL6 RPL7 RPL7A RPL8 RPLP0 RPS14 RPS3 RRM2 RUVBL2 SEPTIN2 SEPTIN9 SFPQ SMARCA4 SMARCC2 SNRPD3 TARDBP TOP2A TPX2 TRIM28 TRIP13 TUBA1C
TUBAL3 TUBB TUBB3 TUBB4B VIM
